Organism: Homo sapiens
Source: Gene Ontology annotations
Aspect: molecular function
Evidence codes: IDA direct assay; IEA electronic annotation; TAS traceable author statement

Genes annotated directly (2):
- PTEN (phosphatase and tensin homolog): enables, IDA (part of endothelial cell; has input CTNNB1) PMID:20123964; IDA PMID:9811831; TAS; IEA
- TPTE2 (transmembrane phosphoinositide 3-phosphatase and tensin homolog 2): enables, TAS

GO term: phosphatidylinositol-3,4-bisphosphate 3-phosphatase activity
Catalysis of the reaction: 1-phosphatidyl-1D-myo-inositol 3,4-bisphosphate + H2O = 1-phosphatidyl-1D-myo-inositol 4-phosphate + phosphate.
Identifier: GO:0051800
Parent terms: is a phosphatidylinositol-3,4-bisphosphate phosphatase activity
